Activation of RAS in B cells
Homo sapiens, miEAA, miRPathDB Reactome mature

microRNAs (8):
- hsa-let-7a-5p
- hsa-miR-143-3p
- hsa-miR-181a-5p
- hsa-miR-27a-3p
- hsa-miR-30a-3p
- hsa-miR-30d-3p
- hsa-miR-30e-3p
- hsa-miR-543
